Organism: Homo sapiens
Source: Harmonizome dataset Pathway Commons Protein-Protein Interactions
Set type: interacting protein
Association: protein-protein associations from low-throughput or high-throughput protein-protein interaction data
Measurement: association by data aggregation

Genes (29):
- HDAC1 (histone deacetylase 1)
- CRX (cone-rod homeobox)
- SIN3A (SIN3 transcription regulator family member A)
- NR3C1 (nuclear receptor subfamily 3 group C member 1)
- RARA (retinoic acid receptor alpha)
- RBBP4 (RB binding protein 4, chromatin remodeling factor)
- RBBP7 (RB binding protein 7, chromatin remodeling factor)
- ZNF232 (zinc finger protein 232)
- DHX30 (DExH-box helicase 30)
- TBL3 (transducin beta like 3)
- HDAC3 (histone deacetylase 3)
- NCOR1 (nuclear receptor corepressor 1)
- CDK9 (cyclin dependent kinase 9)
- SNAPC1 (small nuclear RNA activating complex polypeptide 1)
- E2F4 (E2F transcription factor 4)
- BCL11A (BCL11 transcription factor A)
- POLR3D (RNA polymerase III subunit D)
- RBFOX2 (RNA binding fox-1 homolog 2)
- PPARG (peroxisome proliferator activated receptor gamma)
- RBL1 (RB transcriptional corepressor like 1)
- HOXC13 (homeobox C13)
- IRF9 (interferon regulatory factor 9)
- DEDD2 (death effector domain containing 2)
- NR1D1 (nuclear receptor subfamily 1 group D member 1)
- RXRA (retinoid X receptor alpha)
- RXRB (retinoid X receptor beta)
- ELAVL2 (ELAV like RNA binding protein 2)
- VDR (vitamin D receptor)
- MYBBP1A (MYB binding protein 1a)

Set: NR2E3
nuclear receptor subfamily 2, group E, member 3. This protein is part of a large family of nuclear receptor transcription factors involved in signaling pathways. Nuclear receptors have been shown to regulate pathways involved in embryonic development, as well as in maintenance of proper cell function in adults. Members of this family are characterized by discrete domains that function in DNA and ligand binding. This gene encodes a retinal nuclear receptor that is a ligand-dependent transcription factor. Defects in this gene are a cause of enhanced S cone syndrome. Alternatively spliced transcript variants encoding different isoforms have been identified. [provided by RefSeq, Jul 2008] (NCBI Entrez Gene Database, 10002)
Link: http://www.ncbi.nlm.nih.gov/gene/10002
